Organism: Rattus norvegicus
Source: miEAA, GO Annotations indirect mature

microRNAs (8):
rno-miR-1-3p, rno-miR-34a-5p, rno-miR-499-5p, rno-miR-15b-5p, rno-miR-193b-3p, rno-miR-200a-3p, rno-miR-16-5p, rno-miR-503-5p

microRNA set: T cell differentiation (GO:0030217)
